Phenotype: decreased susceptibility to weight gain
Species: Rattus norvegicus
Database: Rat Genome Database, Mammalian Phenotype annotations
Description: smaller increase in body weight over time when compared to the average increase in weight on the same diet, with equal energy (calorie) intake
Identifier: MP:0010182
Parent terms: is a abnormal susceptibility to weight gain
Child terms with annotated genes: decreased susceptibility to diet-induced obesity (2)

Genes whose perturbation gives this phenotype (1):
- Dpp4 (dipeptidylpeptidase 4): PMID:19327106

Further genes annotated to more specific terms (1):
- Angptl8 (angiopoietin-like 8)
